Organism: Homo sapiens
Source: Harmonizome dataset GeneRIF Biological Term Annotations
Set type: biological term
Association: gene-biological term associations from literature-supported statements describing functions of genes
Measurement: association by literature curation

Genes (32):
TRO, RB1, PPP2CA, CLTC, TDP1, MAPT, PPP2R2A, XIAP, FOXO1, LIF, SEZ6L2, ANKLE2, KPNB1, MYCN, SKIL, TXNIP, ATM, EGFR, CDK5, PPP2R1A, NFKB1, RAE1, HSPA1A, ELF5, NR4A1,
RBFOX3, AKT1, CDK1, ATOH1, CDKN2A, E2F5, TRAPPC9

Set: postmitotic
